# Ivemark syndrome

Organism: Homo sapiens
Source: Enrichr library Rare Diseases GeneRIF ARCHS4 Predictions
Set type: genes associated with a disease
Resource: https://www.ncbi.nlm.nih.gov/gene/about-generif

Genes (200):
BPIFB1 CXCL17 MS4A8 AKAP14 CROCC SPAG8 GSTA2 CFAP73 CCDC190 CACNG6 TTLL9 CFAP70 TUBA4B DNAH3 RSPH10B2 C2orf81 CEP126 TTC21A KNDC1 KIF19 CFAP263 TCTN1 DNAAF8 CIMIP1 ADGB
CIMIP2B CFAP144 APOBEC4 CFAP100 CNGA4 CYP4B1 FRMPD2 CETN2 EFHC1 SNTN FANK1 STOML3 HYDIN RABL2A TMEM232 AK7 SAXO4 CCDC78 MAPK15 ANKRD66 SPEF1 RSPH4A TTC29 DYNLRB2 DRC7
DCDC2B STK33 NWD1 CFAP44 MAP3K19 PIERCE1 CDHR4 CR392000.1 LRRC43 CCDC33 SPAG17 CC2D2A DNAH1 PRR29 CFAP206 ALDH3B1 CFAP65 CFAP221 VWA3B TMEM190 CHST6 CYP2F1 MUC15 VSTM2L DNAH2
CFAP90 DNAH12 LDLRAD1 LRRC10B ODAD3 DNAH7 DNAH6 GAS2L2 CHST9 DTHD1 WFDC6 WFDC2 FOXJ1 RRAD CLIC6 TSPAN1 SAXO2 FAM187A PPIL6 IL5RA MORN5 RP1 ODAD1 ARMC3 LRRC46
CIMAP3 CCDC40 LOC102723475 ECT2L CD164L2 FHAD1 SPAG6 RSPH1 TIPE1 CCDC39 ZMYND10 ODAD2 CFAP157 CCDC60 ABCA13 TOGARAM2 CFAP45 CFAP126 PLEKHS1 RP11-467J12.4 DNAH10 CDHR3 FAM216B CFAP52 SPA17
UBXN10 CLXN C7orf57 TSPAN19 DNALI1 CFAP91 IFT140 TEKT4 WDR38 ZBBX DNAH9 DRC1 CAPSL CFAP276 VWA3A LRRC23 DNAAF1 DZIP1L DRC3 NEK10 ECRG4 EFCAB12 TEKT1 CROCC2 TMEM231
C1orf87 CABCOCO1 CCDC146 CRACDL C11orf97 CIBAR2 ERICH3 SEC14L3 ODAD4 CFAP46 FAM81B AGBL2 CFAP57 C11orf16 ARHGAP39 TEKT2 CFAP141 CDS1 NHLRC4 ROPN1L SLC44A4 DNAH5 IFT172 CFAP43 SCGB3A1
SPEF2 CCDC187 DYDC2 CCDC17 DRC9 DUOX1 SCGB1A1 RSPH10B PLEKHG7 SPATA18 TTLL10 CYP2B7P DNAI2 MARCHF10 EFHB PTPRT HOATZ DNAI1 BAIAP3 DNAAF3 TPPP3 CAPS LRRC71 DNAH11 DNAJA4
